Gene list: PMC3353888 F1
Species: Homo sapiens
Database: Enrichr library PFOCR Pathways 2023
Study: PMC3353888
Set type: genes read from a pathway figure of a published paper
Resource: https://pfocr.wikipathways.org/

Genes (13):
- GNA11 (G protein subunit alpha 11)
- PNMT (phenylethanolamine N-methyltransferase)
- ITPR1 (inositol 1,4,5-trisphosphate receptor type 1)
- COMT (catechol-O-methyltransferase)
- ADRA1A (adrenoceptor alpha 1A)
- TH (tyrosine hydroxylase)
- DDC (dopa decarboxylase)
- ADRA1D (adrenoceptor alpha 1D)
- POMC (proopiomelanocortin)
- GNAQ (G protein subunit alpha q)
- PLCB3 (phospholipase C beta 3)
- ADRA1B (adrenoceptor alpha 1B)
- DBH (dopamine beta-hydroxylase)
